Organism: Canis lupus familiaris
Source: Gene Ontology annotations
Aspect: biological process
Evidence codes: IEA electronic annotation; ISS sequence or structural similarity

Genes annotated directly (3):
- STXBP3 (syntaxin binding protein 3): involved in, IEA
- STXBP2 (syntaxin binding protein 2): involved in, IEA; ISS
- ANXA3 (annexin A3): involved in, IEA

GO term: neutrophil degranulation
The regulated exocytosis of secretory granules containing preformed mediators such as proteases, lipases, and inflammatory mediators by a neutrophil.
Identifier: GO:0043312
Synonyms: neutrophil granule exocytosis
Parent terms: is a leukocyte degranulation; part of neutrophil activation involved in immune response; part of neutrophil mediated immunity
